# colon adenocarcinoma

Organism: Drosophila melanogaster
Source: Alliance of Genome Resources disease annotations
Evidence codes: IEA electronic annotation

A colon carcinoma that derives from epithelial cells of glandular origin.

Associated genes (57):
- Cyp12b2 (Cytochrome P450 12b2): marker via orthology, IEA based on CYP24A1 (Hsa)
- puml (pummelig): marker via orthology, IEA based on ABHD5 (Hsa) | implicated via orthology, IEA based on ABHD5 (Hsa)
- Cyp12c1 (Cytochrome P450 12c1): marker via orthology, IEA based on CYP24A1 (Hsa)
- GstO1 (Glutathione S transferase O1): marker via orthology, IEA based on GSTO1 (Hsa)
- CAH6 (Carbonic anhydrase 6): marker via orthology, IEA based on CA12 (Hsa)
- SMC2 (Structural maintenance of chromosomes 2): implicated via orthology, IEA based on SMC2 (Hsa)
- CAH16 (Carbonic anhydrase 16): marker via orthology, IEA based on CA12 (Hsa)
- CAH7 (Carbonic anhydrase 7): marker via orthology, IEA based on CA12 (Hsa)
- GstT1 (Glutathione S transferase T1): marker via orthology, IEA based on GSTT1 (Hsa)
- GstO3 (Glutathione S transferase O3): marker via orthology, IEA based on GSTO1 (Hsa)
- GstT3 (Glutathione S transferase T3): marker via orthology, IEA based on GSTT1 (Hsa)
- Cyp12a5 (Cytochrome P450 12a5): marker via orthology, IEA based on CYP24A1 (Hsa)
- eEF2 (eukaryotic translation elongation factor 2): marker via orthology, IEA based on EEF2 (Hsa)
- Daxx (Daxx-like protein): marker via orthology, IEA based on DAXX (Hsa)
- Pfas (Phosphoribosylformylglycinamidine synthase): marker via orthology, IEA based on PFAS (Hsa)
- Cyp12e1 (Cytochrome P450 12e1): marker via orthology, IEA based on CYP24A1 (Hsa)
- Tet (Ten-Eleven Translocation (TET) family protein): marker via orthology, IEA based on TET2 (Hsa)
- Apc2 (Adenomatous polyposis coli 2): implicated via orthology, IEA based on Apc (Rno)
- srp (serpent): implicated via orthology, IEA based on GATA1 (Hsa)
- Cyp12a4 (Cytochrome P450 12a4): marker via orthology, IEA based on CYP24A1 (Hsa)
- GstT4 (Glutathione S transferase T4): marker via orthology, IEA based on GSTT1 (Hsa)
- Myd88 (Myd88): implicated via orthology, IEA based on MYD88 (Hsa)
- fkh (fork head): marker via orthology, IEA based on FOXA1 (Hsa)
- AnxB11 (Annexin B11): marker via orthology, IEA based on ANXA7 (Hsa)
- GATAd (GATAd): implicated via orthology, IEA based on GATA1 (Hsa)
- FeCH (Ferrochelatase): marker via orthology, IEA based on FECH (Hsa)
- hep (hemipterous): implicated via orthology, IEA based on MAP2K7 (Hsa)
- Apc (APC-like): implicated via orthology, IEA based on Apc (Rno)
- rl (rolled): implicated via orthology, IEA based on MAPK1 (Hsa), MAPK3 (Hsa)
- RNaseX25 (Ribonuclease X25): implicated via orthology, IEA based on RNASET2 (Hsa)
- hyd (hyperplastic discs): implicated via orthology, IEA based on UBR5 (Hsa)
- GstO2 (Glutathione S transferase O2): marker via orthology, IEA based on GSTO1 (Hsa)
- Pi3K21B (Pi3K21B): implicated via orthology, IEA based on PIK3R3 (Hsa)
- Cyp12d1-p (Cytochrome P450 12d1 proximal): marker via orthology, IEA based on CYP24A1 (Hsa)
- se (sepia): marker via orthology, IEA based on GSTO1 (Hsa)
- CAH5 (Carbonic anhydrase 5): marker via orthology, IEA based on CA12 (Hsa)
- Nos (Nitric oxide synthase): marker via orthology, IEA based on NOS2 (Hsa)
- arm (armadillo): implicated via orthology, IEA based on Ctnnb1 (Rno)
- Rac1 (Rac1): marker via orthology, IEA based on RAC1 (Hsa)
- Cyp49a1 (Cytochrome P450 49a1): marker via orthology, IEA based on CYP24A1 (Hsa)
- Utx (Utx histone demethylase): implicated via orthology, IEA based on KDM6A (Hsa)
- Mi-2 (Mi-2): implicated via orthology, IEA based on CHD4 (Hsa)
- Dsp1 (Dorsal switch protein 1): marker via orthology, IEA based on Hmgb1 (Rno)
- CAH4 (Carbonic anhydrase 4): marker via orthology, IEA based on CA12 (Hsa)
- Stat92E (Signal-transducer and activator of transcription protein at 92E): implicated via orthology, IEA based on STAT5A (Hsa), STAT5B (Hsa), STAT6 (Hsa)
- CAH9 (Carbonic anhydrase 9): marker via orthology, IEA based on CA12 (Hsa)
- Fur2 (Furin 2): marker via orthology, IEA based on PCSK5 (Hsa)
- Rac2 (Rac2): marker via orthology, IEA based on RAC1 (Hsa)
- Pvr (PDGF- and VEGF-receptor related): implicated via orthology, IEA based on CSF1R (Hsa)
- B52 (B52): marker via orthology, IEA based on SRSF4 (Hsa), SRSF6 (Hsa)
- Cyp301a1 (Cytochrome P450 301a1): marker via orthology, IEA based on CYP24A1 (Hsa)
- hop (hopscotch): implicated via orthology, IEA based on JAK2 (Hsa) | marker via orthology, IEA based on JAK2 (Hsa)
- agt (O-6-alkylguanine-DNA alkyltransferase): marker via orthology, IEA based on Mgmt (Rno)
- Src42A (Src oncogene at 42A): implicated via orthology, IEA based on SRC (Hsa)
- kay (kayak): marker via orthology, IEA based on FOSL1 (Hsa), FOSL2 (Hsa)
- GstT2 (Glutathione S transferase T2): marker via orthology, IEA based on GSTT1 (Hsa)
- Cyp12d1-d (Cytochrome P450 12d1 distal): marker via orthology, IEA based on CYP24A1 (Hsa)

Further genes annotated to more specific terms (3):
RunxA, RunxB, lz

Identifier: DOID:234
Synonyms: adenocarcinoma of colon; adenocarcinoma of the colon; colonic adenocarcinoma
Parent terms: is a colorectal adenocarcinoma; is a large intestine adenocarcinoma; is a colon carcinoma
Child terms with annotated genes: colon signet ring adenocarcinoma (3)
